succinate transport
Drosophila melanogaster, Gene Ontology annotations

The directed movement of succinate, the dianion of ethane dicarboxylic acid, into, out of or within a cell, or between cells, by means of some agent such as a transporter or pore.

Identifier: GO:0015744
Parent terms: is a C4-dicarboxylate transport
Child terms with annotated genes: succinate transmembrane transport (9)
Aspect: biological process
Evidence codes: IBA biological aspect of ancestor; IDA direct assay; ISS sequence or structural similarity

Genes annotated directly (4):
- CG33934 (uncharacterized protein): involved in, IBA
- CG7309 (uncharacterized protein): involved in, IBA
- Indy (I'm not dead yet): involved in, IDA PMID:12186628; IDA PMID:12391301; IBA
- Indy-2 (I'm not dead yet 2): involved in, IBA; ISS PMID:11118146

Further genes annotated to more specific terms (5):
CG6893, Dic3, CG16736, Dic2, Dic1
